GO term: cell tip growth
Species: Rattus norvegicus
Database: Gene Ontology annotations
Description: Growth that occurs specifically at the tip of a cell.
Identifier: GO:0009932
Parent terms: is a unidimensional cell growth
Aspect: biological process
Evidence codes: ISO sequence orthology

Genes annotated directly (1):
- Edn2 (endothelin 2): involved in, ISO
